uterine horn
Mus musculus, Alliance of Genome Resources curated wild-type expression

Identifier: EMAPA:18985
Parent terms: part of uterus
Child terms with annotated genes: uterine horn epithelium (3); uterine horn muscular layer (2); developing vasculature of uterine horn (1)
Aspect: anatomical structure

Genes expressed here (23):
- Bmp7 (bone morphogenetic protein 7): (TS25, knock-in reporter) PMID:19159697
- Cd99l2 (CD99 antigen-like 2): (TS26, northern) PMID:12706889
- Cdc42 (cell division cycle 42): (TS26, immunohistochemistry) PMID:19363157
- Cyp51 (cytochrome P450, family 51): (TS28, western) PMID:19007561
- Emilin1 (elastin microfibril interfacer 1): (TS24, RNA in situ) PMID:12475644
- Esr1 (estrogen receptor 1 (alpha)): (TS28, immunohistochemistry) PMID:1874174
- Gja1 (gap junction protein, alpha 1): (TS25, immunohistochemistry) PMID:32667624; (TS27, immunohistochemistry) PMID:32667624
- Hoxd12 (homeobox D12): (TS24, RNA in situ) PMID:1685889
- Hoxd13 (homeobox D13): (TS24, RNA in situ) PMID:1685889
- Itih5 (inter-alpha-trypsin inhibitor, heavy chain 5): (TS26, RNA in situ) PMID:23539898; (TS24, RNA in situ) PMID:23539898
- Kif1b (kinesin family member 1B): (TS28, northern) PMID:10571041
- Lhx1 (LIM homeobox protein 1): (TS24, knock-in reporter) PMID:14695376
- Mki67 (antigen identified by monoclonal antibody Ki 67): (TS26, immunohistochemistry) PMID:19363157
- Rdh10 (retinol dehydrogenase 10 (all-trans)): (TS24, RNA in situ) PMID:17849458
- Rhoa (ras homolog family member A): (TS26, immunohistochemistry) PMID:19363157
- Rxfp1 (relaxin/insulin-like family peptide receptor 1): (TS28, knock-in reporter) PMID:15256493
- Stra6 (stimulated by retinoic acid gene 6): (TS24, RNA in situ) PMID:9203140
- Tcf21 (transcription factor 21): (TS26, RNA in situ) PMID:9733105
- Tjp1 (tight junction protein 1): (TS26, immunohistochemistry) PMID:19363157
- Vhl (von Hippel-Lindau tumor suppressor): (TS24, RNA in situ) PMID:8521303
- Wnt4 (WNT family member 4): (TS26, RT-PCR) PMID:19363157
- Wnt5a (WNT family member 5A): (TS26, RT-PCR) PMID:19363157
- Wnt7a (WNT family member 7A): (TS26, RT-PCR) PMID:19363157

Further genes annotated to more specific terms (6):
Scrib, Acta2, Vangl2, Cdh1, Pecam1, Mgp
